Organism: Mus musculus
Source: Gene Ontology annotations
Aspect: biological process
Evidence codes: IBA biological aspect of ancestor; IEA electronic annotation; IMP mutant phenotype; ISO sequence orthology; ISS sequence or structural similarity

Genes annotated directly (4):
- Bcl2 (B cell leukemia/lymphoma 2): acts upstream of or within, IMP (regulates glycoprotein biosynthetic process) PMID:15292044
- Acer2 (alkaline ceramidase 2): involved in, IEA; ISO
- Ccdc134 (coiled-coil domain containing 134): involved in, ISS; IBA; IEA; ISO
- Gata1 (GATA binding protein 1): involved in, IMP PMID:15701726; IEA; ISO

Further genes annotated to more specific terms (41):
Aatf, Abca2, Abca7, Acot8, Adam10, Ago2, Bace2, Ccl19, Ccl21a, Chp1, Ctnnb1, Ep300, Gdpd5, Hbegf, Igf1, Il15, Il33, Insr, Itm2a, Itm2b, Itm2c, Jak3, Mesd, Mest, Mgat4d,
Mustn1, Ncstn, Necab1, Necab2, Necab3, Pawr, Plcb1, Pomt1, Pomt2, Pxylp1, Ramp1, Reck, Slc2a10, Soat1, Tcf7l2, Tm9sf2

GO term: regulation of glycoprotein biosynthetic process
Any process that modulates the rate, frequency, or extent of the chemical reactions and pathways resulting in the formation of a glycoprotein, a protein that contains covalently bound glycose (i.e. monosaccharide) residues; the glycose occurs most commonly as oligosaccharide or fairly small polysaccharide but occasionally as monosaccharide.
Identifier: GO:0010559
Parent terms: is a regulation of macromolecule biosynthetic process; is a regulation of glycoprotein metabolic process
Regulates: regulates glycoprotein biosynthetic process
Child terms with annotated genes: positive regulation of glycoprotein biosynthetic process (22); negative regulation of glycoprotein biosynthetic process (16); regulation of amyloid precursor protein biosynthetic process (17); regulation of protein O-linked glycosylation (7)
